regulation of circadian sleep/wake cycle, wakefulness
Canis lupus familiaris, Gene Ontology annotations

Any process that modulates the rate, frequency, or extent of the wakeful phase of the circadian sleep/wake cycle. The wakeful phase is the part of the circadian sleep/wake cycle where the organism is not asleep.

Identifier: GO:0010840
Parent terms: is a regulation of circadian sleep/wake cycle
Regulates: regulates circadian sleep/wake cycle, wakefulness
Child terms with annotated genes: positive regulation of circadian sleep/wake cycle, wakefulness (1)
Aspect: biological process
Evidence codes: IEA electronic annotation; IMP mutant phenotype

Genes annotated directly (1):
- HCRTR2 (hypocretin receptor 2): involved in, IMP PMID:11282968; IEA

Further genes annotated to more specific terms (1):
- NLGN1 (neuroligin 1)
